Gene set: cardiomyopathy
Species: Homo sapiens
Database: Harmonizome dataset DISEASES Curated Gene-Disease Association Evidence Scores
Description: A group of diseases in which the dominant feature is the involvement of the CARDIAC MUSCLE itself. Cardiomyopathies are classified according to their predominant pathophysiological features (DILATED CARDIOMYOPATHY; HYPERTROPHIC CARDIOMYOPATHY; RESTRICTIVE CARDIOMYOPATHY) or their etiological/pathological factors (CARDIOMYOPATHY, ALCOHOLIC; ENDOCARDIAL FIBROELASTOSIS).. A disease of the heart muscle or myocardium proper. Cardiomyopathies may be classified as either primary or secondary, on the basis of etiology, or on the pathophysiology of the lesion: hypertrophic, dilated, or restrictive. (Experimental Factor Ontology, EFO_0000318)
Set type: disease
Association: gene-disease associations by integrating evidence from manual literature curation
Measurement: association by literature curation

Genes (73):
AARS2 ABCC9 ACADVL ACTC1 ACTN2 AGK ANKRD1 BAG3 BRAF CALR3 CAV3 CRYAB CSRP3 CTNNA3 DES DMD DNAJC19 DSC2 DSG2 DSP EMD EYA4 FKRP FKTN GATA4
GATAD1 GJA5 JPH2 JUP KRAS LAMA4 LDB3 LMNA MAP2K1 MAP2K2 MTO1 MYBPC3 MYH6 MYH7 MYL2 MYL3 MYLK2 MYOZ2 MYPN NEXN NPPA PKP2 PLN PRDM16 PRKAG2
PSEN1 PSEN2 RBM20 RYR2 SCN5A SCO2 SDHA SGCD SLC25A4 TAFAZZIN TBX20 TCAP TGFB3 TMEM43 TMPO TNNC1 TNNI3 TNNT2 TPM1 TSFM TTN VCL ZFPM2
